zinc ion homeostasis (GO:0055069)
Caenorhabditis elegans, WormEnrichr library GO Biological Process AutoRIF Predicted zscore

Set type: genes predicted for the term from their co-expression with genes already linked to it

Genes (200):
Y47G6A.5, pbo-4, sptl-2, F16F9.4, maph-1.1, slc-17.5, F37C4.5, tatn-1, bgal-2, inx-16, tag-123, pmp-4, glt-1, cest-33, Y16B4A.2, dlat-1, adk-1, bas-1, ugt-21, spl-1, C26B9.5, haf-9, lec-10, C33D9.3, ivns-1,
tdo-2, natc-2, col-166, nep-17, B0303.11, rhi-1, C06H5.6, srap-1, srr-4, ZK1290.13, ctsa-2, osgn-1, dnpp-1, ZC250.4, Y42G9A.3, abt-4, F20D6.11, ZK121.2, cpz-2, K05C4.2, R11F4.1, F56A11.5, act-5, ptr-14, F20D1.3,
sir-2.2, F45D3.2, ges-1, mbl-1, fshr-1, nspg-10, F32B5.6, T28F3.8, alh-12, dhcr-24, nhr-70, F28C1.3, W04B5.3, Y106G6H.1, daf-22, haf-7, tkt-1, cest-31, lec-1, mxl-3, gst-6, R07E3.1, gst-1, kcc-1, gst-36,
got-2.2, ampd-1, eat-6, gba-1, F56F10.1, ptr-13, Y54G2A.45, bcat-1, oac-46, nadk-1, pgm-2, hxk-2, gpd-2, gpx-2, spig-11, tald-1, pgp-9, scav-1, arrd-18, D1054.8, vab-19, cth-2, Y56A3A.6, smp-2, ets-4,
mop-25.1, zipt-2.2, zipt-2.1, nstp-2, T25B9.9, vem-1, pcp-4, Y46D2A.2, cest-32, cct-7, bca-1, hpo-34, mth-1, mfsc-1, gcs-1, ugt-58, Y54G2A.18, nep-22, T27F6.8, let-754, C23H3.2, ptr-21, etfa-1, C03A3.2, Y54F10AM.8,
gst-10, nhr-45, vha-20, C44H9.5, snx-1, Y38F2AR.12, pgk-1, pmp-2, ncr-1, lfe-2, C18B2.5, dapk-1, apy-1, ugt-25, pdhb-1, Y47D9A.1, itx-1, F09B12.3, wdr-23, hpo-6, pgp-3, Y41D4A.4, atln-1, dsc-4, F41C3.2,
F47G3.1, pcp-3, ptr-8, nhr-130, eef-1A.2, hsp-16.41, mbf-1, pcp-2, meic-1, clec-84, hpd-1, nhr-85, ctsa-3.1, F53B3.6, nhr-90, prk-2, nra-4, acl-7, xdh-1, vhp-1, strt-10, ZK470.2, kola-5, cdr-6, nhx-8,
arp-1, exc-15, ptr-11, hyl-2, C05D12.3, ZK355.2, enol-1, pgm-1, klf-1, F46F2.3, H43E16.1, F46G10.2, Y70G10A.3, C49A9.6, R08C7.12, cebp-1, crh-2, arrd-7, F35E12.6, tre-4, eat-17, haf-4, hir-1, tmem-135, F35C8.5
